mitochondrial metabolism disease
Mus musculus, Alliance of Genome Resources disease annotations

An inherited metabolic disorder that involves mitochondrial metabolism dysfunction.

Identifier: DOID:700
Synonyms: Mitochondrial Disease; mitochondrial diseases; Mitochondrial Disorder; Mitochondrial Disorders; Mitochondrial Electron Transport Chain Deficiencies; Mitochondrial Respiratory Chain Deficiencies
Parent terms: is a inherited metabolic disorder
Child terms with annotated genes: Bjornstad syndrome (1); coenzyme Q10 deficiency disease (10); deafness-dystonia-optic neuronopathy syndrome (4); combined oxidative phosphorylation deficiency (61); multiple acyl-CoA dehydrogenase deficiency (4); mitochondrial complex I deficiency (46); mitochondrial complex II deficiency (5); ethylmalonic encephalopathy (1); hypomyelinating leukodystrophy 4 (1); hypotonia-cystinuria syndrome (1); mitochondrial DNA depletion syndrome (29); multiple mitochondrial dysfunctions syndrome (12); neurodevelopmental disorder with cardiomyopathy, spasticity, and brain abnormalities (1); neonatal severe encephalopathy with lactic acidosis and brain abnormalities (1); neurodevelopmental disorder with ataxia and brain abnormalities (1); mitochondrial Parkinson's disease (2); very long chain acyl-CoA dehydrogenase deficiency (2); developmental and epileptic encephalopathy 39 (1); mitochondrial pyruvate carrier deficiency (1); HMG-CoA synthase 2 deficiency (1); Wolfram syndrome 2 (1); mitochondrial complex III deficiency (12); mitochondrial complex V (ATP synthase) deficiency (10); sensory ataxic neuropathy, dysarthria, and ophthalmoparesis (1); optic atrophy 1 (2); GRACILE syndrome (1); sarcosinemia (2); Friedreich ataxia (4); pyruvate decarboxylase deficiency (9); pyruvate carboxylase deficiency disease (1); cytochrome-c oxidase deficiency disease (48); Leber hereditary optic neuropathy (17); Mitochondrial Cytopathy (58); Succinate-Coa Ligase Deficiency (1); Encephalopathy due to Defective Mitochondrial and Peroxisomal Fission (2); carbamoyl phosphate synthetase I deficiency disease (2)
Evidence codes: IEA electronic annotation; TAS traceable author statement

Associated genes (44):
- Atp5f1b (ATP synthase F1 subunit beta): implicated via orthology, IEA based on ATP5F1B (Hsa)
- Cbr4 (carbonyl reductase 4): implicated via orthology, IEA based on OAR1 (Sce)
- Cpt2 (carnitine palmitoyltransferase 2): implicated via orthology, IEA based on CPT2 (Hsa)
- Dars2 (aspartyl-tRNA synthetase 2 (mitochondrial)): implicated via orthology, IEA based on DARS2 (Hsa)
- Dguok (deoxyguanosine kinase): implicated via orthology, IEA based on DGUOK (Hsa)
- Gtpbp3 (GTP binding protein 3): implicated via orthology, IEA based on gtpbp3 (Dre)
- Hadhb (hydroxyacyl-CoA dehydrogenase trifunctional multienzyme complex subunit beta): implicated via orthology, IEA based on HADHB (Hsa)
- Iars2 (isoleucine-tRNA synthetase 2, mitochondrial): implicated via orthology, IEA based on ISM1 (Sce)
- Lars2 (leucyl-tRNA synthetase, mitochondrial): implicated via orthology, IEA based on NAM2 (Sce)
- Letm1 (leucine zipper-EF-hand containing transmembrane protein 1): implicated via orthology, IEA based on MDM38 (Sce)
- Letm2 (leucine zipper-EF-hand containing transmembrane protein 2): implicated via orthology, IEA based on MDM38 (Sce)
- Mars2 (methionine-tRNA synthetase 2 (mitochondrial)): implicated via orthology, IEA based on MetRS-m (Dme)
- Mccc2 (methylcrotonoyl-Coenzyme A carboxylase 2 (beta)): implicated via orthology, IEA based on MCCC2 (Hsa)
- Mpc1 (mitochondrial pyruvate carrier 1): implicated via orthology, IEA based on MPC1 (Sce)
- Mpv17 (MpV17 mitochondrial inner membrane protein): implicated via orthology, IEA based on SYM1 (Sce)
- Mpv17l (Mpv17 transgene, kidney disease mutant-like): implicated via orthology, IEA based on SYM1 (Sce)
- Mpv17l2 (MPV17 mitochondrial membrane protein-like 2): implicated via orthology, IEA based on SYM1 (Sce)
- Mrps12 (mitochondrial ribosomal protein S12): implicated via orthology, IEA based on tko (Dme)
- mt-Atp6 (ATP synthase 6, mitochondrial): implicated via orthology, IEA based on mt:ATPase6 (Dme)
- mt-Co1 (cytochrome c oxidase I, mitochondrial): implicated via orthology, IEA based on mt:CoI (Dme)
- mt-Nd2 (NADH dehydrogenase 2, mitochondrial): implicated via orthology, IEA based on mt:ND2 (Dme)
- mt-Tk (tRNA lysine, mitochondrial): implicated, TAS (mt-Tk<m1>) PMID:24510903
- Ndufaf1 (NADH:ubiquinone oxidoreductase complex assembly factor 1): implicated via orthology, IEA based on NdufAF1 (Dme)
- Ndufs1 (NADH:ubiquinone oxidoreductase core subunit S1): implicated via orthology, IEA based on ND-75 (Dme), nuo-5 (Cel)
- Ndufs4 (NADH:ubiquinone oxidoreductase core subunit S4): implicated via orthology, IEA based on lpd-5 (Cel)
- Ndufs8 (NADH:ubiquinone oxidoreductase core subunit S8): implicated via orthology, IEA based on ndus-8 (Cel)
- Ndufv1 (NADH:ubiquinone oxidoreductase core subunit V1): implicated via orthology, IEA based on nuo-1 (Cel)
- Ndufv2 (NADH:ubiquinone oxidoreductase core subunit V2): implicated via orthology, IEA based on nduv-2 (Cel)
- Polg (polymerase (DNA directed), gamma): implicated via orthology, IEA based on PolG1 (Dme), polg (Dre)
- Pxmp2 (peroxisomal membrane protein 2): implicated via orthology, IEA based on SYM1 (Sce)
- Sco1 (SCO1 cytochrome c oxidase assembly protein): implicated via orthology, IEA based on sco-1 (Cel)
- Sco2 (SCO2 cytochrome c oxidase assembly protein): implicated via orthology, IEA based on sco-1 (Cel)
- Slc25a1 (solute carrier family 25 (mitochondrial carrier, citrate transporter), member 1): implicated via orthology, IEA based on sea (Dme)
- Slc25a3 (solute carrier family 25 (mitochondrial carrier, phosphate carrier), member 3): implicated via orthology, IEA based on PIC2 (Sce), SLC25A3 (Hsa)
- Slc25a31 (solute carrier family 25 (mitochondrial carrier; adenine nucleotide translocator), member 31): implicated via orthology, IEA based on ant-1.1 (Cel)
- Slc25a4 (solute carrier family 25 (mitochondrial carrier, adenine nucleotide translocator), member 4): implicated via orthology, IEA based on ant-1.1 (Cel), sesB (Dme)
- Slc25a5 (solute carrier family 25 (mitochondrial carrier, adenine nucleotide translocator), member 5): implicated via orthology, IEA based on ant-1.1 (Cel), sesB (Dme)
- Tamm41 (TAM41 mitochondrial translocator assembly and maintenance homolog): implicated via orthology, IEA based on TAM41 (Sce)
- Tomm70a (translocase of outer mitochondrial membrane 70A): implicated via orthology, IEA based on TOMM70 (Hsa), Tom70 (Dme)
- Uqcrfs1 (ubiquinol-cytochrome c reductase, Rieske iron-sulfur polypeptide 1): implicated, TAS (Uqcrfs1<tm1Ctm>) PMID:22914734
- Vars1 (valyl-tRNA synthetase 1): implicated via orthology, IEA based on VAS1 (Sce)
- Vars2 (valyl-tRNA synthetase 2, mitochondrial): implicated via orthology, IEA based on VAS1 (Sce)
- Wars2 (tryptophanyl tRNA synthetase 2 (mitochondrial)): implicated via orthology, IEA based on MSW1 (Sce)
- Yme1l1 (YME1-like 1 (S. cerevisiae)): implicated via orthology, IEA based on YME1 (Sce)

Further genes annotated to more specific terms (260):
Crls1, Acadl, Mrps25, Lyrm4, Nfs1, Ndufa8, Taco1, Col18a1, Fdxr, Tefm, Atpaf2, Suclg1, Bola3, Sdhb, Rdh12, Cox6a1, Slc25a32, mt-Nd4, Micos13, Rrm2b, Polg2, Isca2, Pdhx, Mrps28, Acad9,
Adck2, Isca1, Ndufaf4, Mrpl3, Surf1, AK157302, Ndufaf8, Col15a1, Ndufa11, Cps1, Apoa4, Mrps34, Ndufs2, Ndufa1, Rmnd1, Iscu, Camkmt, Mul1, Gcsh, Tufm, Agtr1b, Mief2, Lipt2, Polrmt, mt-Nd5,
Ndufaf2, Dlat, Sardh, Timmdc1, Qrsl1, Atp5f1d, Coq8b, Prickle3, Top3a, Cisd2, Coq4, Tsfm, Cox15, Shmt2, Timm29, Ndufa10, Sdhaf3, Coa6, Dna2, Rpgrip1, mt-Nd1, Cox7a1, Nfu1, Aars2, Sdhc,
Etfb, Ttc19, Uqcrc1, Fbxl4, Mrps22, Tymp, Chchd4, Tars2, Etfdh, Rnaseh1, Hmgcs2, Pet100, Txn2, Pck2, Rrm1, Elac2, Ndufaf3, Lrpprc, Mrps23, Ndufs3, Sdhd, Parl, Cox6a2, Cox16, Mrpl12,
Coq9, Uqcc3, Sdhaf1, Uqcrq, Gfm1, Pus1, Ndufa2, Mrpl39, Ndufc2, Cad, Pcx, Ndufs7, Lyrm7, Pet117, Trmt10c, Cox5b, Aqp4, Tfam, Coa8, Mrps14, Guk1, Mrps2, Ndufb11, Tmem126b, Fastkd2,
Coq2, Lig3, Agtr1a, Trp53, Foxred1, Cyc1, Atp5mc2, Mtrfr, Mrm2, Ptpmt1, Cox6c, Coxfa4, Ndufb8, Pdha2, Cars2, Ciao1, Agk, Timm8a1, Tmem70, Ndufb7, Chchd10, Eya1, Cox11, Slc25a21, Nars2,
Trmu, Gatb, Timm8b, Iba57, Mipep, Cox20, Mrps7, Slc25a10, Mecr, Lipt1, Pmpcb, mt-Co3, Mtfmt, Ndufa9, AU015836, Ndufs6, mt-Nd6, Ndufa12, Fars2, Ndufaf5, 1700066M21Rik, Coq5, Pdhb, Pdss1, Cep89,
Mrpl49, Gfm2, Yars2, Ndufb10, sar, Aifm1, Ndufb11b, Acadvl, Cox18, Mto1, Timm8a2, Twnk, Ndufb3, Uqcc2, Timm13, Bcs1l, Ptcd3, Serac1, Dnm1l, Fdx2, Atp5mk, Prorp, Chchd2, Uqcrh, Cox14,
Cox10, Sdha, Uqcrb, Mgme1, Pdp1, Pdha1, Fxn, Pnpt1, Ears2, Ndufa13, Lias, Msto1, Tk2, Atp5mc1, Mrps16, Prkn, C1qbp, Cox4i1, Hspd1, Sfxn4, Opa1, Atp5f1e, Ndufa6, Ephx1, Etfa,
Pdss2, Sucla2, Timm22, Mff, Ndufaf6, mt-Tl1, Nsun3, Echs1, Atp5f1a, Trmt5, Slc25a26, Slc25a12, Coa5, mt-Nd4l, Coq7, Wfs1, mt-Nd3, Ethe1, Coa3, Cox4i2, Cox6b2, Mrpl44, Sod2, Coq8a, Nubpl,
Ndufb9, Trit1, Cox5a, Uqcrc2, Cox8a, Coq6, Gatc, Cox6b1, Atp5mc3, Atp5po
